restrictive cardiomyopathy
Xenopus laevis, Alliance of Genome Resources disease annotations

An intrinsic cardiomyopathy characterized by impaired ventricular filling, with normal or decreased diastolic volume of either or both ventricles typically resulting from increased stiffness of the myocardium.

Identifier: DOID:397
Synonyms: constrictive cardiomyopathy; primary restrictive cardiomyopathy; RCM; restrictive cardiomyopathies
Parent terms: is a intrinsic cardiomyopathy
Child terms with annotated genes: familial restrictive cardiomyopathy 6 (2); hypertrophic cardiomyopathy 26 (2); familial restrictive cardiomyopathy 1 (2); familial restrictive cardiomyopathy 3 (1)
Evidence codes: IEA electronic annotation

Associated genes (11):
- tnnt2.L (troponin T2, cardiac type L homeolog): implicated via orthology, IEA based on TNNT2 (Hsa)
- map2k6.L (mitogen-activated protein kinase kinase 6 L homeolog): implicated via orthology, IEA based on MAP2K6 (Hsa)
- des.S (desmin, gene 1 S homeolog): implicated via orthology, IEA based on DES (Hsa)
- des.L (desmin, gene 1 L homeolog): implicated via orthology, IEA based on DES (Hsa)
- des.2.S (desmin, gene 2 S homeolog): implicated via orthology, IEA based on DES (Hsa)
- tnni3.S (troponin I3, cardiac type S homeolog): implicated via orthology, IEA based on TNNI3 (Hsa)
- des.2.L (desmin, gene 2 L homeolog): implicated via orthology, IEA based on DES (Hsa)
- myl3.S (myosin light chain 3 S homeolog): implicated via orthology, IEA based on MYL3 (Hsa)
- myl3.L (myosin light chain 3 L homeolog): implicated via orthology, IEA based on MYL3 (Hsa)
- tnni3.L (troponin I3, cardiac type L homeolog): implicated via orthology, IEA based on TNNI3 (Hsa)
- wrn.L (Werner syndrome, RecQ helicase-like L homeolog): marker via orthology, IEA based on WRN (Hsa)

Further genes annotated to more specific terms (4):
- flnc.L (filamin C L homeolog)
- flnc.S (filamin C S homeolog)
- kif20a.L (kinesin family member 20A L homeolog)
- kif20a.S (kinesin family member 20A S homeolog)
